# lateral geniculate nucleus

Organism: Homo sapiens
Source: Harmonizome dataset TISSUES Text-mining Tissue Protein Expression Evidence Scores
Set type: tissue
Association: protein-tissue associations from automated text-mining of biomedical literature
Measurement: association by text-mining

The lateral geniculate nucleus is the primary processing center for visual information received from the retina of the eye. The LGN is found inside the thalamus of the brain, and is thus part of the central nervous system. (BRENDA Tissue and Enzyme Source Ontology, BTO_0004366)

Genes (181):
SPG7, PVALB, CALB1, GAD2, DTNA, PCP4, OPN4, FOS, ABHD17A, ABHD17AP1, NPY, SLC17A6, ACHE, CHAT, EFNA2, LYPD2, GABBR1, GRIA4, CTBP2, NTF4, PLEKHB1, BDNF, SLC17A7, CALB2, TAC1,
A1CF, GRM1, ZIC2, NFKBIZ, BCS1L, EPHB1, CDH8, NGF, MARCHF7, MAP2, PPP2R2C, GAD1, SDF4, CCK, ADCY1, SLITRK6, VGF, SPOCK3, CHRNA4, VCX, DECR1, VCX2, SPOCK2, VCX3B, GABPA,
VCX3A, RELN, TYR, HCN4, EPHA5, RAB8B, CDH6, GNAT1, RBFOX3, HCN2, CHRNB2, FGF22, HCN1, ZIC4, ISL2, GPHN, GNAT2, FOXP2, RICTOR, HTR1A, OLIG3, HCRT, GBX2, RGS7BP, STMN2,
MAOA, PTCH1, KCNK9, GAP43, EPHA8, CHST2, GRM7, GRM5, CNTF, SLC6A4, ADCY8, FUT4, HNRNPM, GABPB1, GRM2, TH, GRM4, TCF7L2, NR3C1, SLC18A2, HCN3, UBR1, CCKAR, PRSS50, FOXD2,
FZD10, ATRN, CASP3, SEMA6A, AFM, ZMYND10, PIR, LILRA6, BCAT1, LHX9, CNGA3, BMP8B, EFNA3, DBH, AVPR1A, IRGM, EEF1A2, GFAP, HTR1F, CRB1, MAP4, BCAT2, FMR1, JUN, RNF34,
NR1D1, RFC1, GRM8, HTR1B, GRIN1, DSCAM, ADRA1D, POU4F3, HDLBP, MRPL58, SIRT5, CNR2, CA4, SIRT7, SST, MED12, DLX1, DYNLRB1, PTN, NGFR, GRIA1, DNTT, SIRT4, CAMK2A, BRD4,
GRIN2B, NOS1, GDF5, TFCP2, APBB1, BOC, NTS, NTF3, HRH3, NTRK2, GADD45G, ACAN, POU4F2, SIRT6, PPY, PCDH11Y, PLCB4, ADCY9, LXN, TRHR, SYP, LRP8, BCHE, PCDH11X, CCKBR,
SRRM1, SMARCB1, HCRTR1, RORA, SLK, TBR1
